microRNA set: NONMMUG016105
Species: Mus musculus
Database: miEAA, NPInter mature

microRNAs (3):
- mmu-miR-1197-3p
- mmu-miR-3064-5p
- mmu-miR-500-3p
